ETS2 (ETS proto-oncogene 2, transcription factor)
Homo sapiens, ChEA3 tissue library, adipose

Content: genes co-expressed with the factor in samples of this tissue

Co-expressed genes (300):
TRIB1 ARID5A SEMA4A ADAMTS4 NFATC2 NFATC1 ADAMTS9 SOCS3 PDCD1 KDM6B SOX17 SELE FOSL2 CSRNP1 EMP1 C2CD4B MCL1 TAMALIN CHD1 MAP3K8 UPP1 UBE2CP3 RALGDS RFX2 EVA1C
CD93 THBD CYTH1 RP11-486B10.4 LONRF3 SPRY1 RP5-916O11.3 SLC25A25 CEMIP2 PDCL3P5 SIK1 MAP3K14 C11orf91 CTD-2036J7.1 USP36 IL4R RP11-86K22.1 C11orf96 MPZL2 SAMSN1 RPL3P6 PPP1R15B RPL12P31 RP11-16E23.4 JUNB
SPSB1 IGHV4-28 CYSLTR2 GPR132 RP11-274J7.3 CDH19 NFKBID IL6R CH17-60O17.5 DOC2B IGHV4-61 MCTP1 NLRP3 RP11-43D4.2 IGHV3-33 APOLD1 GPRC5D ADAMTS1 ARAP2 SH3TC1 TM4SF1 RP11-392A14.9 HBEGF IGKV1-33 RPS16P5
SLC2A3 STARD8 IGHA2 FLT1 C3orf36 PTPRE PEBP1P3 IGHG3 SBNO2 ACKR1 RP11-391L3.5 JMJD1C OR52N1 MIDN IGHG2 RP1-47A17.1 SEMA6B EIF4EP1 NR4A3 KLF6 ADAM8 MARK2P8 KLF4 MOB3C SOCS2
IGLV3-19 NOS3 CCL2 RALGAPA2 FOSB SLC52A3 OR52N5 MYC IGLV1-51 STAB1 ACSM6 AC141272.1 TBX20 ZFP36 IGKV1D-13 LONRF2 DLC1 PDE4B KLF10 PIM1 LETM2 IGHV3-21 CD69 CH17-212P11.4 IGLV1-47
RPS20P15 IGLV1-40 IGLV3-21 IGHV4-55 IGKV3-15 IGHA1 CYB5D1 MAT2A NOD1 KCNK5 TRA2B ALDH7A1P2 GPRC5A IGLC3 IGKV4-1 PTP4A3 SAMD4A NFKB1 IRF1 ARC RP11-120K18.3 IGHV1-46 PPRC1 RCC2P6 IGHV4-39
IGHV2-26 IGHV3-74 OSM WDFY4 PRKCH RP11-415I12.2 CSF2RB IGLC1 GUCY1A1 LIPN CDC42EP4 ALOX5 IGHG1 FES ITPKC PTGER4 NDRG1 IGHV1-18 GAS7 FGFR1 CCL8 IGHV1-24 DNAH17 MLKL SPNS2
IGKV3OR2-268 PGM5 IGLV2-23 IGKC TLL1 IGLV6-57 SIPA1L2 DOCK4 IGHV1-2 RHOB PIK3R3 MMP19 IGKV1-27 GNA14 CH17-60O17.7 DYSF JAG1 IGLC7 IGKJ4 IGHV3-20 RP11-456P18.2 TLNRD1 FNIP2 PER2 SLC25A44
MMRN2 CREM ARHGAP45 CH17-212P11.5 RP11-294C11.2 IGLL5 RYR2 IGLV2-11 OR56B2 CDC42EP2 ZNF460 AQP1 ELL NRXN1 PLSCR2 IGKV1-12 AC233755.1 SLC12A7 RPS20P22 SLAMF1 OR52N3P IGLV1-36 OLFM1 PHYKPL IGLV2-8
NR4A1 RP11-631M6.3 MPRIP IGHJ4 ASXL1 ARHGAP27 NBEAL2 ITPKB DCHS1 IGHV2-5 IGKV1-6 ZNF276 BANF1P1 CXCR4 VWF IGHV3-43 BCL6B RASIP1 IGHV2-70 IGKJ5 DUSP1 IGHV1OR15-9 BLZF2P IGKV3D-20 RP11-293A21.2
ADGRB3 AC096921.2 IGHJ6 IGKV3-20 TMOD1 IFI16 PLK3 IGHV3-23 PRR29 IGLV4-69 AC233755.2 ZNF331 KBTBD2 IL3RA IGHV1-69-2 NAMPT EHD4 MROH5 LMNA CTD-2007N20.1 IGHJ3 IGLV1-41 AC005105.2 C7 GPR4
CR2 SHE IGLV1-44 A2M STIM2 GADD45B TMEM88 IGKV1-9 SLC11A1 JUND VCAM1 H3-3B STX16-NPEPL1 SLCO2A1 IGHV3-7 CXCL2 CCL21 IGLVI-70 ATP5PDP4 LINGO3 RHOJ TSC22D2 SHROOM4 STK40 ITGB3BP
